Gene set: omega speckle
Species: Homo sapiens
Database: Harmonizome dataset COMPARTMENTS Text-mining Protein Localization Evidence Scores
Description: A nucleoplasmic speckle distributed in the interchromatin space of cells in close proximity to chromatin. Omega speckles are distinct from interchromatin granules and contain heterogeneous nuclear RNA-binding proteins (hnRNPs). (Gene Ontology, GO_0035062)
Set type: cellular component
Association: protein-cellular component associations from automated text-mining of biomedical literature
Measurement: association by text-mining

Genes (10):
HNRNPDL, HNRNPC, HNRNPA1, BIRC3, ATXN1, LGALS4, SRSF2, HSPA4, HTT, MAPK8
